microRNA set: CTD-2270L9.5
Species: Homo sapiens
Database: miEAA, NPInter mature

microRNAs (26):
hsa-miR-4295, hsa-miR-184, hsa-miR-3666, hsa-miR-302d-3p, hsa-miR-302b-3p, hsa-miR-454-3p, hsa-miR-520e-3p, hsa-miR-130b-3p, hsa-miR-299-3p, hsa-miR-1197, hsa-miR-372-3p, hsa-miR-130a-3p, hsa-miR-373-3p, hsa-miR-302a-3p, hsa-miR-106a-3p, hsa-miR-520d-5p, hsa-miR-449a, hsa-miR-520b-3p, hsa-miR-301a-3p, hsa-miR-520c-3p, hsa-miR-301b-3p, hsa-miR-31-5p, hsa-miR-34c-5p, hsa-miR-302e, hsa-miR-449b-3p,
hsa-miR-520a-5p
